# 5-formyltetrahydrofolate cyclo-ligase activity

Organism: Arabidopsis thaliana
Source: Gene Ontology annotations
Aspect: molecular function
Evidence codes: IBA biological aspect of ancestor; IDA direct assay; IEA electronic annotation

Catalysis of the reaction: 5-formyltetrahydrofolate + ATP = 5,10-methenyltetrahydrofolate + ADP + H+ + phosphate.

Genes annotated directly (1):
- 5-FCL (5-formyltetrahydrofolate cycloligase): enables, IDA PMID:12207015; IEA; IBA

Shown not to apply (1):
- COG0212 (NagB/RpiA/CoA transferase-like superfamily protein): enables, IDA PMID:21538139

Identifier: GO:0030272
Parent terms: is a cyclo-ligase activity
